GO0000900 translation repressor activity nucleic acid binding
Mus musculus, miEAA, miRWalk GO mature

microRNAs (5):
- mmu-mir-132
- mmu-miR-132-3p
- mmu-miR-297a-5p
- mmu-miR-425-5p
- mmu-miR-9-5p
